Slc63 family of sphingosine phosphate transporters (SLC63)
Drosophila melanogaster, FlyBase gene groups

Identifier: FBgg0001667
Parent terms: subgroup of Transmembrane carrier proteins (SLC)

Members (2):
- CG14439 (uncharacterized protein)
- spin (spinster)
